Organism: Homo sapiens
Source: UniBind robust binding sites (part 3 of 5)
Method: ChIP-seq peaks with a well-placed motif match, within 1000 bases of a transcription start site; from most of the collection's experiments

Genes with a site, most supported first, continued:
RCAN3, CLIC4, RSRP1, AL031432.3, TRIM63, PDIK1L, ZNF683, ARID1A, TENT5B, MAP3K6, PTAFR, ATP5IF1, ENSG00000290123, TAF12, ENSG00000229388, TMEM200B, SDC3, RNU6-40P, ENSG00000284543, TINAGL1, MTMR9LP, ENSG00000290045, BSDC1, PHC2, ENSG00000233246,
ZMYM1, C1orf216, THRAP3, MANEAL, GUCA2A, FOXJ3, ERMAP, SVBP, HYI, HYI-AS1, IPO13, ENSG00000288573, B4GALT2, MIR5584, RPS8, AL592166.1, SNORD55, AKR1A1, NASP, ENSG00000289407, KLHL27, ENSG00000227857, MKNK1, CMPK1, FAF1,
TTC39A, OSBPL9, AL357673.2, LINC02784, TTC4, PARS2, AC096536.3, TACSTD2, AC093424.1, LOC101926964, PATJ, ENSG00000271200, ITGB3BP, EFCAB7, CACHD1, JAK1, ENSG00000288804, LEPR, LEPROT, MIER1, GNG12, DEPDC1, DEPDC1-AS1, AC104454.2, AC092807.3,
GBP2, GBP6, LRRC8B, AL596214.1, ENSG00000287372, DIPK1A, ENSG00000230434, UBE2WP1, DBT, ENSG00000230287, ENSG00000225938, S1PR1, ENSG00000289612, VAV3, AL450468.2, CSF1, ENSG00000273373, LAMTOR5, LAMTOR5-AS1, WDR77, ATP5PB, ST7L, CAPZA1, TRIM33, BCAS2,
VTCN1, GAPDHP74, PHGDH, ZNF697, LOC124904631, NBPF15, LIX1L-AS1, RBM8A, ENSG00000280778, ENSG00000289565, CHD1L, LOC128071544, ACP6, GPHRB, RNVU1-3, ADAMTSL4, MIR4257, CTSK, PSMB4, THEM4, LCE3A, SPRR1B, S100A6, AL513523.3, RAB13,
ENSG00000285641, UBE2Q1, PMVK, AL451085.1, ENSG00000289103, RUSC1, RUSC1-AS1, ASH1L, AL353807.2, ARHGEF2-AS2, ARHGEF2-AS1, SLC25A44, MIR9-1HG, SH2D2A, LINC02772, FCRL4, ENSG00000289484, IGSF9, AL590714.1, UAP1, ENSG00000259788, MGST3, ENSG00000234142, FMO9P, STYXL2,
RPS17P6, ENSG00000234604, SLC19A2, Z99572.1, RN7SL333P, SCYL3, ENSG00000288139, KIFAP3, ENSG00000231424, FMO1, C1orf105, ZBTB37, GAS5, RC3H1, RC3H1-DT, AXDND1, AL390718.1, OVAAL, ENSG00000228918, LAMC2, NMNAT2, AL078645.1, PTGS2, ENSG00000273129, ENSG00000235083,
DENND1B, ENSG00000229747, CAMSAP2, TIMM17A, KDM5B, ACTG1P25, ENSG00000291234, ENSG00000226330, LOC124900453, AC096675.1, TMCC2, SLC60A1, ELK4, NUCKS1, RASSF5, MAPKAPK2, CD34, LOC124904503, ATF3, LINC02817, DUSP10, ENSG00000228437, AL513314.1, BROX, AIDA,
FAM177B, DISP1, ENSG00000234476, AC092811.1, LOC124904530, ZNF678, ARF1, H2AC25, H2BC26, COG2, AGT, TSNAX, TSNAX-DT, TSNAX-DISC1, ENSG00000287856, DISC1, ENSG00000282097, RBM34, ENSG00000289114, RPL23AP23, LGALS8-AS1, LOC105373223, KMO, SMYD3, ZNF695,
OR14A2, WDR37, LOC107984195, AKR1C3, AL355303.1, LOC105376381, PFKFB3, ENSG00000201581, ENSG00000289934, TAF3, SFTA1P, BEND7, TRDMT1, MASTL, YME1L1, ACBD5, ZEB1, ZEB1-AS1, CCDC7, ENSG00000286409, ENSG00000233387, PARD3, ENSG00000283000, CREM, AC068898.2,
AL138760.1, CTNNA3, MYPN, AL596223.2, HK1, PPA1, LRRC20, VSIR, DDIT4-AS1, ENSG00000231471, DNAJC9, DNAJC9-AS1, ENSG00000288559, ANXA7, MYOZ1, SYNPO2L-AS1, AP3M1, AL133481.1, AL512662.2, AL603756.1, CCSER2, OPN4, ENSG00000289258, SNCG, NUTM2A-AS1,
LINC00863, ANKRD22, STAMBPL1, IFIT2, SLC16A12, TNKS2, TNKS2-DT, CPEB3, IDE, HHEX, PLCE1-AS2, AL355490.2, ERLIN1, KAZALD1-DT, NPM3, HPS6, NEURL1-AS1, LOC102724351, COL17A1, GSTO1, GSTO2, ADD3-AS1, MXI1, ACSL5, ENSG00000225292,
ENSG00000233547, RPS15AP30, NRAP, SPMIP5, HSPA12A-AS1, AL139407.1, SEC23IP, LINC02930, RNU6-728P, C10orf88, LINC02641, TUBGCP2, ZNF511, SIRT3, PSMD13, LRRC56, EPS8L2, TALDO1, SLC25A22, TOLLIP-DT, PRADX, ENSG00000230834, CD81, AC127526.5, NUP98,
STIM1, STIM1-AS1, AC090587.2, MIR4687, TRIM34, OR56B1, OR56A4, OR56B3P, CAVIN3, LOC101927825, TAF10, AC091564.6, NRIP3, NRIP3-DT, ADM, ZBED5, ZBED5-AS1, MICAL2, ENSG00000254670, SAAL1, ENSG00000255254, MRGPRX4, ENSG00000256282, SPTY2D1, PCNAP4,
LOC124902847, C11orf91, SLC1A2-AS1, AL135934.1, AC090692.2, AC090692.3, CD82, PRDM11, CRY2, ENSG00000243802, AC090559.2, MIR3161, ENSG00000254979, TIMM10, ENSG00000254853, ZFP91, ENSG00000255073, ENSG00000280010, TMEM216, RPS2P37, STX5, STX5-DT, PLAAT4, MARK2, COX8A,
ENSG00000256100, FERMT3, TRPT1, CATSPERZ, RPS6KA4, ATG2A, SNX15, SPDYC, ENSG00000279243, AP000769.6, LTBP3, CFL1, BANF1, EIF1AD, AP001107.3, ENSG00000289560, B4GAT1, B4GAT1-DT, SLC29A2, RCE1, GSTP1, ALDH3B2, MIR4691, TCIRG1, PPP6R3,
ENSG00000260877, ENSG00000255606, DHCR7, NUMA1, LRRC51, LRTOMT, ENSG00000256007, ARAP1-AS2, STARD10, P2RY2, LOC124902709, ENSG00000255786, PLEKHB1, MRPL48, ENSG00000256098, LIPT2-AS1, AP001972.2, LINC02761, ALG8, KCTD21-AS1, USP35, KCTD21, ANKRD42, ENSG00000250257, AP003059.2,
ENSG00000254794, CTSC, LOC101929174, ENSG00000255187, FAT3, ENSG00000278953, ENSG00000250519, CCDC82, JRKL, BIRC2, ENSG00000288833, TMEM123, TMEM123-DT, ENSG00000255221, ENSG00000290797, ENSG00000289383, MSANTD4, SLC35F2, ACAT1, AP002433.1, ENSG00000290078, MIR4491, ENSG00000254638, TTC12, TTC12-DT,
HTR3A, AP002755.1, NNMT, RBM7, C11orf71, ENSG00000255663, REXO2, ENSG00000254851, TMPRSS13, TMPRSS4, SMIM35, KMT2A, AP001267.2, MIR4492, CBL, ENSG00000289553, CRTAM, OR8D1, TMEM218, ENSG00000289631, STT3A, TIRAP, ENSG00000278215, ST3GAL4, LINC02725,
KCNJ5-AS1, SNX19, ENSG00000256540, CACNA2D4, TSPAN9, AC005908.2, SCNN1A, LTBR, VAMP1, ENSG00000269968, C12orf57, RNU7-1, U47924.2, C1RL, C1RL-AS1, SLC2A14, ENSG00000290484, C3AR1, ZNF705A, LINC02449, ENSG00000256004, CLEC7A, STYK1, SMIM10L1, AC134349.1,
MANSC1, RPL23AP66, APOLD1, RN7SKP134, H4C16, MGP, AC073651.1, ETNK1, ETNK1-DT, AC087239.1, ENSG00000289928, RASSF8, RASSF8-AS1, AC023051.1, INTS13, FGFR1OP2, FAR2-AS1, ETFBKMT, PKP2, PRICKLE1, AC025031.4, AC008083.3, ENSG00000280054, WNT1, DDN,
TROAP, BCDIN3D, RNU6-87P, CELA1, KRT7-AS, KRT4, ENSG00000257389, RARG, MYG1, HOXC6, HOXC4, ENSG00000273046, ENSG00000289154, ITGA5, CD63-AS1, AC073896.4, HSD17B6, ENSG00000273536, NEMP1, LRP1-AS, SHMT2, AC137834.2, ARHGAP9, TSPAN31, CYP27B1,
CTDSP2, LOC100419700, KICS2, ENSG00000243024, RASSF3, MIR548C, MIR548Z, AC078962.3, ENSG00000255866, LLPH, LLPH-DT, NTAN1P3, CCT2, MIR3913-1, MIR3913-2, RAB21, AC089984.1, AC090109.1, RNU6-1012P, ATXN7L3B, AC025257.1, AC074031.1, ACSS3, LOC124903074, ENSG00000288102,
EEA1, ENSG00000257345, PLXNC1, AC073655.3, AMDHD1, CCDC38, MIR4495, LINC02453, GAS2L3, WASHC3, C12orf75-AS1, MTERF2, ENSG00000289344, ISCU, AC087893.2, FAM222A-AS1, GIT2, ATP2A2, ENSG00000289311, VPS29, RAD9B, ENSG00000278993, ALDH2, RASAL1, DRC10,
TPCN1, AC009731.1, RBM19, PRKAB1, PXN, OASL, P2RX7, ANAPC5, ENSG00000257097, HCAR2, HCAR3, VPS37B, ENSG00000280381, KMT5A, RILPL1, RNU6-927P, ENSG00000256494, ENSG00000256810, PSPC1, ZDHHC20, RNF6, LINC00365, KATNAL1, LINC00426, ENSG00000289617,
AL138820.1, AL138690.1, UFM1, LINC00571, SLC25A15, ENSG00000229473, NAA16, ENSG00000271216, ENSG00000233821, CCDC122, LACC1, ENSG00000280060, TSC22D1, LINC01198, NUDT15, PHF11, EBPL, SPRYD7, DLEU2, ENSG00000275559, ENSG00000276089, ENSG00000273541, RNU6-65P, WDFY2, CCDC70,
MRPS31P5, DIAPH3, ENSG00000279754, ENSG00000223880, TBC1D4, ACOD1, FBXL3, MYCBP2-AS1, AC001226.1, AL445647.1, GPR180, ENSG00000260992, IRS2, MIR8073, AL442128.2, UPF3A, KLHL33, PIP4P1, AL355075.3, ENSG00000259144, TRAV36DV7, ENSG00000259068, TRD-AS1, TRAJ4, TRAJ3,
TRAC, DAD1, ABHD4, AC243965.2, LRP10, CDH24, RNF212B, PSME1, PSME2, G2E3, HECTD1, DTD2, ENSG00000203546, CFL2, MIPOL1, ENSG00000289903, ENSG00000258671, LRR1, ENSG00000258568, TRIM9, PTGER2, ENSG00000289424, TXNDC16, GPR137C, AL365295.1,
LINC02331, BMP4, AL158801.3, ENSG00000243388, SIX4, PRKCH, PRKCH-AS1, ENSG00000259093, PPP2R5E, ENSG00000261242, WDR89, LOC105370532, ZBTB25, ZBTB1, HSPA2, AL139022.2, GPHN, ENSG00000289208, ATP6V1D, EIF2S1, ZFP36L1, ENSG00000258531, SLC39A9, ERH, ADAM21,
SYNJ2BP, SYNJ2BP-COX16, PSEN1, ACOT1, LINC02274, AC005479.1, LOC100419503, ACYP1, GPATCH2L, AC016526.4, SPTLC2, ALKBH1, SLIRP, NRXN3, SEL1L, AL049775.2, GALC, KCNK10, ZC3H14, CALM1, AL512791.1, RPS6KA5, GOLGA5, BTBD7, UNC79,
SERPINA1, SERPINA9, AL121612.1, AL049833.1, AL162151.1, CCDC85C, DEGS2, SNORD114-11, SNORD114-12, LOC124903417, LOC124903420, PPP2R5C, CINP, TECPR2, AL132801.1, TRAF3, ZFYVE21, XRCC3, BTBD6, CRIP2, TEDC1, IGHV4-80, ENSG00000259098, NIPA2, ENSG00000252868,
NSMCE3, CHRNA7, ARHGAP11A, ENSG00000262728, ARHGAP11A-SCG5, EMC4, LOC105370764, ENSG00000289289, DPH6, DPH6-DT, AC013652.2, ENSG00000259409, RNA5SP392, RPUSD2, KNL1, GCHFR, DNAJC17, ZFYVE19, VPS18, AC020661.4, EXD1, CHP1, OIP5, NUSAP1, PLA2G4B,
PLA2G4F, VPS39, ENSG00000261002, ENSG00000258461, TUBGCP4, ZSCAN29, RN7SL487P, AC009996.1, SHF, AC051619.8, ENSG00000235390, BLOC1S6, ENSG00000260170, AC090527.3, SQOR, GALK2, TRPM7, LOC128092252, AP4E1, CYP19A1, AC020891.1, DMXL2, MAPK6, RFX7, POLR2M,
ENSG00000289948, CCNB2, MIR190A, RAB8B, MIR422A, AC069368.2, PDCD7, SLC24A1, INTS14, RAB11A, CLN6, ENSG00000260657, ENSG00000245750, LARP6, PKM, CELF6, AC103874.1, LOXL1, STOML1, PML, ARID3B, ENSG00000275527, NEIL1, ENSG00000275645, AC105020.5,
AC090181.2, ENSG00000259562, ENSG00000261303, MORF4L1, RASGRF1-AS1, MEX3B, BTBD1, MIR4515, UBE2Q2P1, LINC00933, ZNF592, ENSG00000291212, MRPS11, MRPL46, MESP1, ENSG00000259441, GDPGP1, CIB1, ENSG00000284626, NGRN, AC021422.1, MAN2A2, RCCD1, ENSG00000258384, LOC124903615,
ENSG00000272888, ENSG00000288872, ENSG00000280048, NR2F2-AS1, FAM169BP, LRRK1, ALDH1A3-AS1, TM2D3, ENSG00000289028, ENSG00000226942, RHBDF1, LUC7L, RPS2, ENSG00000255198, ENSG00000255513, SNORA78, GFER, SNORD60, ENSG00000281010, AC009065.7, PDPK1, AC141586.3, SRRM2, SRRM2-AS1, AC003965.2,
ENSG00000289222, LOC100128770, LOC124900372, ZNF205, ZNF213, ZNF213-AS1, AC025283.2, DNASE1, LOC105371062, VASN, RBFOX1, ENSG00000260289, ENSG00000260350, ENSG00000261617, MTCO3P24, MTND4LP24, ENSG00000262322, MTND3P13, CIITA, ZC3H7A, ENSG00000175604, ENSG00000259899, ENSG00000262097, XYLT1, COQ7,
COQ7-DT, LOC124903658, LDAF1, DNAH3, ENSG00000271105, ENSG00000261045, KDM8, NSMCE1, NSMCE1-DT, SGF29, AC020765.2, SULT1A2, NFATC2IP, LAT, AC109460.4, KCTD13, ENSG00000247735, TMEM219, AC012645.4, SGF29P2, ENSG00000290693, SMG1P5, ENSG00000273724, CTF1, ZNF267,
LOC124900375, ENSG00000260031, ADCY7, ENSG00000280344, ENSG00000261047, IRX3, ENSG00000289307, AC109462.1, ENSG00000260765, MT1X, ENSG00000259827, USB1, ZNF319, CDH5, ENSG00000246898, BEAN1-AS1, AC010542.2, CIAO2B, CES2, MATCAP1, EXOC3L1, ACD, PARD6A, AC020978.4, AC099314.1,
ENSG00000221514, VAC14, CHST4, CLEC18B, LOC107984827, LDHD, CFDP1, AC009163.7, AC009163.6, VN2R10P, ENSG00000279476, CMIP, RN7SKP190, ENSG00000288554, HSBP1, CDH13-AS2, ENSG00000288849, ENSG00000260410, ENSG00000260340, LOC101928708, AC136285.2, MAP1LC3B, ENSG00000260443, CYBA, MVD,
SNAI3-AS1, ENSG00000224888, AC135782.3, CMPK1P2, LINC02193, ENSG00000262708, LOC101927727, PRPF8, AC130343.2, RPA1, SMYD4, RN7SL774P, SPAG7, ENSG00000227495, NLRP1, PIMREG, TMEM95, AC026954.3, PLSCR3, WRAP53, TP53, CYB5D1, NAA38, RNF227, VAMP2,
SNORD118, AURKB, PFAS, AC135178.4, MYH10, AC005291.2, AC015908.4, ZNF18, ENSG00000289910, ZNF286A, ENSG00000255104, NCOR1, ENSG00000273948, ENSG00000274836, SMCR2, FLII, SMCR8, TOP3A, LGALS9C, TBC1D28, FOXO3B, ZNF286B, ALDH3A1, LGALS9, ENSG00000266527,
AC061975.8, ENSG00000266306, TMEM97, TNFAIP1, ALDOC, SUPT6H, SDF2, RPL23A, LOC101927018, ENSG00000263709, RNU6-1034P, TP53I13, AC104564.3, ANKRD13B, AC104564.4, SSH2, EFCAB5, BLMH, ENSG00000290928, AC127024.2, NF1, ENSG00000265118, ENSG00000278977, RHOT1, PSMD11,
AC005899.8, ENSG00000280245, AC004223.2, SLFN12L, PEX12, LYZL6, GGNBP2, TADA2A, ACACA, ENSG00000275839, AC243585.1, ARHGAP23, LOC101929494, RPL19, CDK12, STARD3, PNMT, ERBB2, IKZF3, TNS4, CCR7, KRT10, AC004231.3, KRTAP4-7, KRTAP4-2,
EIF1, ATP6V0A1, HSD17B1-AS1, VPS25, PTGES3L-AARSD1, RUNDC1, PTGES3L, DHX8, WHSC1L2P, HROB, TMUB2, ASB16-AS1, CCDC43, ENSG00000279879, AC005180.2, HEXIM2, ENSG00000224505, ENSG00000262879, SP2, ENSG00000264920, ABI3, GNGT2, ENSG00000250282, LOC101927253, NME1-NME2,
NME1, NME2, AC015912.1, MSI2, AC015845.2, MRPS23, ENSG00000280233, MKS1, LOC105371841, MIR142, TSPOAP1-AS1, ENSG00000285897, TUBD1, RPS6KB1, ENSG00000265262, CYB561, DCAF7, ENSG00000288894, SMARCD2, ERN1, ENSG00000289957, SMURF2, AMZ2P1, PRKAR1A, CDC42EP4,
LINC00469, RPL38, ENSG00000236770, MYO15B, AC087749.2, UNK, MIR4738, TRIM65, AC087289.2, ACOX1, TEN1, TEN1-CDK3, CYGB, JMJD6, METTL23, ENSG00000289922, AC022966.2, ENGASE, AC087741.1, MIR657, MIR3065, MIR338, ENSG00000289182, TSPAN10, AC145207.2,
PCYT2, MAFG-AS1, DCXR, DCXR-DT, AC129510.1, AC129510.2, ENSG00000279744, FOXK2, COLEC12, AP001178.3, ENOSF1, LOC124900409, ANKRD12, AP005271.1, NAPG, GNAL, AP005137.2, AP001269.4, ENSG00000280302, ENSG00000289550, ENSG00000279275, AC006557.3, ENSG00000263748, GATA6, GATA6-AS1,
CABLES1, RIOK3, NPC1, LINC02958, OSBPL1A, ELP2, SLC39A6, ENSG00000288917, MOCOS, FHOD3, ENSG00000267337, SLC14A1, SIGLEC15, RPL17-C18orf32, RPL17, SNORD58B, SRP72P1, SMUG1P1, CXXC1, MEX3C, RAB27B, WDR7, AC105094.2, ENSG00000267597, SERPINB13,
SERPINB2, ZNF407, ZNF407-AS1, ENSG00000275827, ZNF516, ZNF516-DT, CTDP1, CTDP1-DT, AC068473.5, AC010641.2, MISP, WDR18, RNU6-2, SBNO2, CIRBP, CIRBP-AS1, FAM174C, DAZAP1, PLK5, AC027307.1, UQCR11, ENSG00000267059, AC005256.1, REXO1, ADAT3,
SCAMP4, ZNF554, ZNF555, AC005944.1, ENSG00000266959, ENSG00000279590, TJP3, ZFR2, EBI3, ENSG00000267980, SEMA6B, FEM1A, AC005523.1, AC005523.2, SAFB2, SAFB, LONP1, FUT3, FUT5, ALKBH7, CRB3, ENSG00000268614, LRRC8E, CERS4, CD320,
ZNF558, MBD3L1, AC008734.2, S1PR5, KRI1, CDKN2D, MIR4748, YIPF2, TIMM29, ENSG00000267174, ELOF1, ZNF44, TRIR, HOOK2, JUNB, DNASE2, AC020934.2, FARSA, IER2, AC011446.3, ZSWIM4, RFX1, AC022098.4, PRKACA, ADGRE5,
DDX39A, DNAJB1, MIR639, NDUFB7, CASP14, CYP4F3, OR10H1, CYP4F11, RAB8A, AP1M1, AC020911.3, EPS15L1, MAP1S, JAK3, ENSG00000279172, RAB3A, AC005759.1, RN7SL513P, PGPEP1, ISYNA1, KXD1, ENSG00000267178, ZNF93, PLEKHF1, C19orf12,
ENSG00000289030, AC011518.1, AC008805.2, ENSG00000267714, ENSG00000243864, GRAMD1A, MIR6887, AC092295.1, ZNF260, AC093227.1, RPS16, ENSG00000269460, ZNF780A, AC005614.1, ENSG00000269749, CCNP, SNRPA, CYP2B7P, CYP2B6, AC243960.3, ENSG00000289298, ZNF574, ENSG00000289115, AC005392.1, ETHE1,
XRCC1, L34079.3, ZNF225-AS1, ZNF225, ZNF233, ZNF180, PVR, FOSB, GIPR, ENSG00000268879, IGFL2-AS1, IGFL1P2, SLC1A5, RN7SL322P, LMTK3, SPHK2, RPL18, PPP1R15A, VRK3, ZNF473, NR1H2, JOSD2, KLKP1, CLDND2, ENSG00000269403,
ENSG00000243680, AC011468.3, ZNF888, ENSG00000269646, ZNF331, MBOAT7, TSEN34, AC245884.8, RDH13, DNAAF3-AS1, ENSG00000267110, DNAAF3, LOC124904795, COX6B2, UBE2S, ZNF628, ENSG00000269859, U2AF2, ZNF552, ENSG00000268750, ZNF587B, ZNF587, ZNF497, ENSG00000252211, ENSG00000268230,
ENSG00000269054, MZF1, ADI1, LOC124907725, RNASEH1, RNASEH1-DT, ENSG00000286905, ENSG00000290050, ENSG00000236790, ENSG00000225642, ENSG00000242136, LINC01954, AC099344.2, RNU2-13P, RNA5SP85, NBAS, MYCNUT, MSGN1, KCNS3, PUM2, KLHL29, ENSG00000224361, RPS13P4, NCOA1, EFR3B,
TRIM54, ZNF512, ENSG00000259080, LOC105374378, ALK, XDH, MEMO1, SPAST, AC009229.1, RN7SL531P, ENSG00000228481, MSH2, PPP1R21, ENSG00000272663, AC008280.3, AC007100.1, MDH1, WDPCP, LINC01800, LOC105369167, LINC03050, ENSG00000214533, C1D, PPP3R1, PPP3R1-AS1,
ANTXR1, NFU1, SMANTIS, MXD1, ENSG00000235035, ATP6V1B1-AS1, OR7E91P, ENSG00000289615, NAT8, C2orf78, DGUOK, ENSG00000257800, AC073263.1, WBP1, TACR1-AS1, ENSG00000276362, ENSG00000290085, ST3GAL5, CD8A, CENPNP1, RNU2-63P, LOC105374852, ANKRD36BP2, AC103563.2, ENSG00000236750,
PDCL3, AC092168.2, ENSG00000281162, ENSG00000235522, NPHP1, ENSG00000236307, IL1B, AMANZI, IL1RN, ENSG00000234997, RN7SL111P, ENSG00000235491, RNU6-579P, ENSG00000228848, LOC105373682, RND3, AC104777.1, TNFAIP6, RIF1, UPP2, TANK, ENSG00000224467, GCA, GALNT3, SSB,
DCAF17, DYNC1I2, ENSG00000213148, NRAL, AC079305.1, ENSG00000213962, ENSG00000237298, NCKAP1, AC005540.1, STAT4-AS1, STK17B, CCDC150, ENSG00000282836, SF3B1, TYW5, MAIP1, ENSG00000237166, ENSG00000290906, TMEM237, AC007279.2, MPP4, ENSG00000289490, FAM117B, ABI2, PARD3B,
NDUFS1, EEF1B2, ENSG00000231653, KLF7, AC083900.1, PLEKHM3, CRYGC, RPE, IKZF2, ENSG00000278004, TNS1, PLCD4, CFAP65, DNPEP-AS1, AC009955.2, ACSL3, MIR5702, RHBDD1, ENSG00000290086, PSMD1, EFHD1, UGT1A6, AC114812.2, ENSG00000237784, LRRFIP1,
AC093585.1, TRIB3, SIRPG-AS1, ENSG00000234282, SIRPA, STK35, LZTS3, ENSG00000289183, LINC01433, AL121890.4, PCNA, SNAP25-AS1, MKKS, JAG1, BTBD3, TASP1, LINC00652, LCDR, AL109807.1, CST4, AL157413.1, ABHD12, GINS1, NINL, RNA5SP480,
MCTS2, BCL2L1, TPX2, ENSG00000289492, TTLL9, AL121583.1, MAPRE1, PXMP4, TP53INP2, GSS, ENSG00000235214, LOC124904972, NORAD, AL031651.1, AL359555.2, ENSG00000235408, GTSF1L, ACOT8, ZSWIM3, ZNF335, ENSG00000237423, KCNB1, SPATA2, UBE2V1, PEDS1,
CEBPB-AS1, PELATON, ENSG00000228663, ADNP, ADNP-AS1, RPL36P1, TFAP2C, AL035541.1, PSMA7, SS18L1, AL354836.1, TPD52L2, ENSG00000268858, BTG3-AS1, ADAMTS1, LINC00161, RWDD2B, CLDN8, TIAM1-AS1, GART, SON, RPS5P2, ENSG00000230212, DOP1B, TTC3,
PIGP, AP001432.1, NDUFV3, TMEM97P1, AIRE, KRTAP12-2, MIR6815, AJ011931.1, SPATC1L, ENSG00000228404, PEX26, AC016027.1, ENSG00000288683, AC004471.1, UFD1, CDC45, AC006547.2, DGCR6L, AC007663.3, KLHL22, TMEM191A, SERPIND1, THAP7, THAP7-AS1, P2RX6,
ENSG00000284130, SDF2L1, ENSG00000253823, AC244250.1, ENSG00000253822, RSPH14, RAB36, GGT5, ENSG00000237601, KIAA1671-AS1, LRP5L, CRYBB2P1, ASPHD2, AL008638.3, AL020994.1, MIR3199-1, MIR3199-2, Z93930.2, NIPSNAP1, NF2, CASTOR1, ENSG00000248751, TCN2, SLC35E4, DRG1,
DEPDC5, BPIFC, MB, Z95114.1, Z82215.1, AL022313.4, ENSG00000235237, LGALS1, CBY1, FAM227A, AL021707.7, AL022318.1, L3MBTL2, DESI1, XRCC6, SREBF2, SLC25A5P1, BX539320.1, MIR6821, MOV10L1, LMF2, BHLHE40, MKRN2OS, NUP210, MRPS25,
RBSN, ENSG00000289750, RNU6-454P, AC090948.2, LOC105376975, ENSG00000289130, CMC1, GLB1, TMPPE, VILL, XIRP1, ZNF619, ENSG00000289169, ENSG00000252409, ZBTB47, CXCR6, ENSG00000251967, PTH1R, NBEAL2, ENSG00000289507, PTPN23, PTPN23-DT, CCDC51, TMA7, ENSG00000164053,
AC134772.1, KLHDC8B, NICN1, DAG1, IP6K1, GNAI2, SEMA3B, CISH, MAPKAPK3, PARP3, RRP9, ABHD14B, ACY1, STAB1, ITIH4, AC097015.1, DCP1A, SELENOK, ENSG00000289063, SLMAP, ABHD6, MAGI1, KBTBD8, AC020655.1, LMOD3,
FOXP1, PDZRN3, CAP1P1, LINC03214, LINC02025, LINC00971, VGLL3, PROS1, CLDND1, CLDND1-AS1, ENSG00000285635, CPOX, LINC00973, NXPE3, GUCA1C, ENSG00000241257, AC093010.2, ADPRH, CSTA, WDR5B, ENSG00000242531, WDR5B-DT, SEC22A, HACD2, ENSG00000239523,
LOC124906346, UMPS, ENSG00000288713, ENSG00000229048, ZNF148, ENSG00000289324, ZXDC, AC133681.1, LINC02016, RAB7A, COPG1, ACP3, BFSP2-AS1, CDV3, AMOTL2, EPHB1, PPP2R3A, MSL2, AC096992.2, DZIP1L, DBR1, ESYT3, COPB2, COPB2-DT, ATP1B3,
GK5, ATR, CP, WWTR1-AS1, AC117386.2, ENSG00000242908, MBNL1, MBNL1-AS1, DHX36, ENSG00000230457, LINC02029, MFSD1, AC080013.5, ENSG00000241767, GOLIM4, AC069243.1, TERC, Telomerase-vert, PLD1, NAP1L5P1, ECT2, AC104640.1, LINC00578, ENSG00000237978, PIK3CA,
PIK3CA-DT, KLHL24, ABCC5-AS1, ABCF3, EIF4G1, VPS8, MAP3K13, ENSG00000226652, EIF4A2, AC112907.3, RFC4, RPL39L, ATP13A4, ENSG00000229155, LINC02028, LOC102724877, ENSG00000233058, LSG1, XXYLT1, ENSG00000260261, ABCA11P, AC139887.1, TMEM175, GAK, IDUA,
SLC26A1, UVSSA, ENSG00000249673, NOP14, GRK4, ENSG00000248840, DOK7, STX18, STX18-AS1, MRFAP1, GMPSP1, FAM86KP, RNA5SP155, HS3ST1, ENSG00000287778, KLF17P2, CPEB2, FGFBP1, ENSG00000286280, KCNIP4, ENSG00000248343, SOD3, SEPSECS, ENSG00000281501, ARAP2,
ARAP2-AS1, PGM2, LIMCH1, AC108050.1, LOC105374428, FRYL, SNORA26, DANCR, LOC107986281, MIR4449, LNX1-AS2, TMEM165, CEP135, CRACD, HOPX, RPS23P3, LOC100419046, TMPRSS11E, MOB1B, MOB1B-AS1, COX18, BTC, NUP54, ENSG00000286074, SCARB2,
CCNG2, ENSG00000289379, ENSG00000239793, PRKG2, LOC124900890, ENSG00000250325, RPL7AP26, WDFY3, WDFY3-AS2, MAPK10, PTPN13, C4orf36, ENSG00000251285, HERC5, HERC3, CCSER1, PDLIM5, C4orf54, ENSG00000224207, ENSG00000246560, SLC9B1, AC004053.1, GSTCD, INTS12, RPL34,
RPL34-DT, AP1AR, ENSG00000260526, SEC24D, ARLN, TNIP3, ANXA5, AFG2A, NUDT6, TUBAP10, RAB33B, RAB33B-AS1, AC097658.3, ANAPC10, ABCE1, ENSG00000285713, LINC02273, FBXW7, MAP9, NAF1, LOC100420385, KLHL2, CBR4, ENSG00000251445, ING2-DT,
AC084871.1, TRPC6P7, RNU6-1055P, F11-AS1, ENSG00000250658, LINC02434, RN7SKP73, LINC02226, MIR4458HG, AC091965.1, LOC100419318, ENSG00000248145, ENSG00000250247, RNA5SP180, LOC124900199, ENSG00000248693, CDH18, C5orf22, DROSHA, RNU6-363P, RNU6-1079P, LOC124900957, NIPBL-DT, ENSG00000248461, EGFLAM,
EGFLAM-AS2, DAB2, ENSG00000289699, MROH2B, CCDC152, AC008875.3, ENSG00000261604, SLC60A2P1, ENSG00000250961, PDE4D-AS1, LINC02057, RNU6-661P, SREK1, AC025442.1, MAST4, ENSG00000229666, MCCC2, ENSG00000242602, TMEM171, POC5, IQGAP2, S100Z, ZBED3, ZBED3-AS1, PDE8B,
LOC124901013, ARRDC3-AS1, MCTP1, ARSK, SKIC3, GLRX, ELL2, AC104123.1, FABP5P5, SLC25A46, ENSG00000248966, CAMK4, ENSG00000224032, SNORA13, REEP5, DCP2, TICAM2, ENSG00000249249, TMED7, TMED7-TICAM2, ZNF474, ENSG00000247311, SNCAIP-AS3, LOC105379158, LYRM7,
ATP6V0E1P1, SKP1, ENSG00000270177, RPS13P6, PCBD2, ENSG00000279799, AC106791.2, SNORA74D, SPATA24, ECSCR, ENSG00000279686, ENSG00000249689, ENSG00000249215, PFDN1, VTRNA1-3, DIAPH1-AS1, DIAPH1, ENSG00000228737, MIR5197, STK32A, ENSG00000250343, SPINK13, RBM22, ZNF300P1, MFAP3,
FAM114A2, MED7, IL12B, ENSG00000253660, ENSG00000289702, ENSG00000288615, ENSG00000253348, STK10, STC2, LINC01484, CPEB4, OR1X1P, ENSG00000289731, UIMC1, LOC728554, ENSG00000249129, MAML1, MRNIP, MRNIP-DT, GFPT2, TRIM41, MIR4638, SNORD96A, RACK1, SNORD95,
FOXQ1, AL445309.1, ENSG00000260239, AL162718.1, CDYL, AL139095.5, PAK1IP1, C6orf52, SYCP2L, NEDD9, ENSG00000145979, ENSG00000289257, LINC01108, ENSG00000227803, E2F3, AL512380.2, C6orf62, ENSG00000288851, GMNN, LINC02980, H2BC7, H2BC8, H2AC8, H2AC10P, H2BC10,
ENSG00000290789, ENSG00000290055, LOC105374988, ZSCAN9, LINC00533, ENSG00000224157, HCG15, AL645939.4, AL645939.5, HLA-G, DDX39BP2, TRIM31, TRIM26, RPP21, LINC02569, PRR3, GNL1, GTF2H4, ENSG00000288473, LSM2, C2-AS1, ENSG00000286974, MIR6721, ENSG00000225914, TAP2,
ENSG00000289975, B3GALT4, LEMD2, FKBP5, STK38, PPIL1, CCND3, BICRAL, RPL7L1, CUL7, VEGFA, AL136131.3, LOC105375070, TMEM63B, MRPL14, AARS2, MIR4642, CENPQ, MMUT, C6orf141, ELOVL5, KILH, LRRC1-DT, FAM135A, ENSG00000239626,
LOC101928516, LCAL1, LCA5, AL391840.3, ENSG00000235357, ENSG00000279022, ME1, SNHG5, RPL7P29, ORC3, RARS2, PNRC1, PNRC1-DT, ENSG00000285446, DCBLD1, CEP85L, SERINC1, PKIB, ENSG00000279114, LOC124901391, NCOA7, TRMT11, AL034349.1, ENSG00000226149, ARHGAP18,
EPB41L2, LINC01013, ENSG00000280155, SGK1, MTFR2, ENSG00000230533, ENSG00000283265, LINC02539, PERP, LOC102723690, LOC100129554, HIVEP2, ENSG00000232618, UTRN, FBXO30, EPM2A-DT, ENSG00000216811, SASH1, LRP11-AS1, RAET1M, MTHFD1L, OPRM1, MIR1273C, TIAM2, ARID1B,
TMEM242, ENSG00000271040, SNX9, TMEM181, SLC22A3, AGPAT4, AL031121.3, ENSG00000217878, LOC101929460, AL135910.1, PHF10, AL354892.1, AL354892.2, LINC00574, FAM157D, DNAAF5, COX19, ZFAND2A, ZFAND2A-DT, INTS1, EIF3B, AMZ1, AC072054.1, AP5Z1, ENSG00000188365,
AC093620.1, RNF216, ENSG00000235944, ENSG00000291099, RAC1, ICA1, ENSG00000229970, ENSG00000244239, AC011891.2, ETV1, HYCC1, GPNMB, MALSU1, ENSG00000227436, HIBADH, TAX1BP1, TAX1BP1-AS1, SCRN1, FKBP14, GGCT, GARS1, FKBP9, EPDR1, CDK13, ENSG00000259826,
MPLKIP, SUGCT, INHBA, ENSG00000279853, TNS3, FIGNL1, ENSG00000290114, EGFR, LANCL2, AC099681.2, MRPS17, CHCHD2, BNIP3P11, RABGEF1P1, TMEM248, SBDS, EIF4H, LAT2, CCL26, ENSG00000232756, ENSG00000281008, AC003988.1, AC005008.2, CLDN12, ENSG00000273299,
AKAP9, CALCR, GNG11, ENSG00000231170, SLC25A13, TMEM130, ZKSCAN5, ZBED8L, CYP3A43, AZGP1, MCM7, AP4M1, AC073842.1, GPC2, STAG3L5P, ENSG00000290682, POP7, FIS1, PRKRIP1, NFE4, ARMC10, ENSG00000279482, ENSG00000242154, ENSG00000226965, DOCK4,
ZNF277, TFEC, LSM8, FLNC, KLHDC10, ENSG00000274500, ENSG00000278055, MIR6133, AKR1B10, BPGM, STMP1, ENSG00000289600, ATP6V0A4, RNU1-58P, AC004918.4, OR9A4, TRBV13, OR2Q1P, ENSG00000214035, RNU7-20P, ZNF767P, SSPOP, NOS3, SLC4A2, FASTK,
ENSG00000217825, CNPY1, ENSG00000275461, PRAG1, LOC105379224, ENSG00000270966, C8orf74, FDFT1, AC069185.1, DEFB134, DLC1, ENSG00000253257, ENSG00000277466, AC124069.1, AC027117.1, FGL1, REEP4, BIN3, ENSG00000253125, TNFRSF10B, AC100861.2, CCDC25, RNU6-1276P, LOC107986935, DCTN6,
DCTN6-DT, GSR, UBXN8, NRG1, LOC124902062, ENSG00000219491, LINC01605, AC087623.3, AC067817.2, AP3M2, FNTA, LINC00293, ENSG00000287959, MCM4, RNU6-295P, RNA5SP531, LYN, CLVS1, ENSG00000285971, XRCC6P4, GGH, AC104232.2, MTFR1, ADHFE1, ENSG00000245910

Transcription factor: SMAD3 (SMAD family member 3)
